T61-Colon Consensus
Rattus norvegicus, Enrichr library MoTrPAC 2023

Set type: genes responding to endurance training in rat tissues
Resource: https://motrpac-data.org/

Genes (2508):
1700066B19RIK 2510039O18Rikl 4930426D05Rikl 6430548M08Rikl 9330159F19Rikl AABR07000398.1 AABR07001099.2 AABR07001382.1 AABR07006310.1 AABR07006860.1 AABR07007068.1 AABR07009106.1 AABR07012131.1 AABR07015057.1 AABR07015078.2 AABR07016572.1 AABR07020815.1 AABR07021544.1 AABR07021840.1 AABR07021988.1 AABR07027450.1 AABR07028769.1 AABR07028902.1 AABR07031399.1 AABR07031756.2
AABR07034428.1 AABR07034438.1 AABR07034729.1 AABR07034730.2 AABR07034767.1 AABR07034956.1 AABR07035791.1 AABR07035839.1 AABR07044404.1 AABR07044421.1 AABR07047789.1 AABR07049695.2 AABR07049695.3 AABR07051535.1 AABR07051592.1 AABR07051592.2 AABR07051652.1 AABR07051665.1 AABR07051692.1 AABR07051707.1 AABR07051716.1 AABR07051733.1 AABR07051787.1 AABR07053500.2 AABR07054189.1
AABR07054319.1 AABR07058410.1 AABR07058422.1 AABR07058539.1 AABR07059168.2 AABR07059663.1 AABR07060341.2 AABR07060341.3 AABR07060952.1 AABR07060963.2 AABR07060971.1 AABR07061134.1 AABR07065645.2 AABR07065651.4 AABR07065656.3 AABR07065676.1 AABR07065699.4 AABR07065699.5 AABR07065750.2 AABR07065772.3 AABR07065789.3 AABR07065792.2 AABR07065814.2 AABR07065895.1 AABR07066748.1
AABR07067267.1 AABR07068161.1 AABR07069371.1 AABR07070161.1 AABR07071244.1 AABR07071876.1 AABR07072236.1 AABR07072449.1 AABR07073038.1 Aamdc Aars1 Aasdh Abca1 Abca8a Abcb6 Abcb8 Abcb9 Abcc1 Abcc3 Abcc6 Abcc9 Abcd3 Abcf1 Abcg1 Abcg2
Abi3bp Abo Abo3 Abtb1 Abtb2 AC120076.1 AC141959.1 AC142181.1 Acacb Acadm Acads Acap2 Ace2 Acer1 Aco1 Aco2 Acot13 Acot7 Acp6 Acsbg1 Acsf2 Acsf3 Acsm3 Acss1 Acss2
Acta1 Actg1 Actg1l1 Actn3 Actn4 Actr1a Acvr1c Acy1 Adam11 Adamts10 Adamts8 Adamtsl1 Adamtsl3 Adamtsl4 Adarb1 Adck2 Adcy1 Adcy3 Adcy7 Adcy9 Add3 Adgrg2 Adgrg6 Adgrl1 Adgrl4
Adh4 Adk Adm Adora1 Adrm1 Aebp1 Aen Aff4 Agap2 Agpat1 Agpat2 Agpat4 Agr2 Agr3 Ahcyl2 Ahnak Aifm1 Aifm2 Aimp2 Ak2 Akap13 Akap17b Akna Akr1a1 Akr1b1
Akr1c13 Akr1c14 Akr7a3 Akt1 Alad Alas1 Aldh16a1 Aldh1a1 Aldh1a3 Aldh1b1 Aldh1l1 Aldh2 Aldh3a1 Aldh7a1 Aldh9a1 Aldob Alpk1 Alpk3 Amdhd2 Anapc13 Anapc5 Angptl4 Ankef1 Ankrd44 Anks4b
Ano7 Ano9 Anp32b Antxr1 Antxr2 Anxa2 Anxa3 Anxa4 Anxa8 Aox1 Ap1b1 Ap1m2 Ap1s1 Ap1s2 Ap2b1 Ap2m1 Ap2s1 Apbb1ip Aph1a Apip Apmap Apoa1 Apoa4 Apob Apoc3
Apol7al1 Apol9a Apold1 Areg Arf1 Arf5 Arfgap3 Por Arg2 Arhgap15 Arhgap21 Arhgap25 Arhgap33 Arhgap4 Arhgdia Arhgef3 Arhgef39 Arhgef6 Arid3a Arid4b Arl2 Arl6ip1 Arpc3 Arrb1 Arrb2
Art3 Asap2 Ash1l Aspscr1 Atad3a Atf3 Atf6 Atf7ip Atg4d Atm Atoh1 Atosa Atox1 Atp10b Atp1a1 Atp1a2 Atp2a3 Atp2b1 Atp5f1a Atp5f1b Atp5f1c Atp5f1d Atp5f1e Atp5if1 Atp5mc1
Atp5mc2 Atp5mc3 Atp5me Atp5mf Atp5mg Atp5pb Atp5pd Atp5pf Atp5po Atp6v0c Atp6v0d1 Atp6v1e1 Atp8b2 Atp8b3 Atrx Atxn1 Aurka Aurkb Avpi1 B3galt5 B3gnt7 B4galnt4 B4galt1 B4galt4 Bace2
Bach2 Baiap2l2 Banf1 Barx2 Baz2b Bbs7 Bbx Bcar1 Bcat2 Bckdhb Bcl10 Bcl11a Bcl11b Bcl2 Bcl2l11 Bcl2l15 Bcl6 Bcl7c Bcl9l Bco1 Bco2 Bdh1 Bdp1 Becn1 Begain
Best2 Bhlhe41 Bicc1 Bin1 Birc3 Blmh Bltp1 Bltp3b Bmf Bmi1 Bmp2k Bmp8a Bmpr2 Bnc2 Bnip3 Bod1l1 Bok Bola2 Bpnt1 Bptf Brip1 Brwd1 Bsg Bspry Bub1b
Bub3 Bysl Bzw2 C18h18orf32 C1h16orf54 C1h19orf33 C1qbp C1qtnf6 C20h21orf58 C2cd4a C2cd4b C2cd5 C5h1orf174 C5h1orf210 C5h9orf152 C8h3orf18 C9h6orf141 Ca13 Ca2 Ca4 Ca9 Cacna1e Cacnb2 Cadm3 Calcoco1
Cald1 Calm2 Calml4 Camk2a Camk4 Camta2 Cant1 Cap2 Capns1 Capsl Card14 Carmil2 Cars1 Casp1 Casp3 Casp7 Cav1 Cbl Cblb Cbs Cbx1 Cbx6 Ccdc112 Ccdc28a Ccdc50
Ccdc77 Ccdc88a Ccl28 Ccn3 Ccnd1 Ccnd3 Ccr1 Ccs Ccsap Cct3 Cct7 Cd151 Cd163 Cd177 Cd200 Cd200l2 Cd200r1 Cd24 Cd28 Cd320 Cd38 Cd40 Cd40lg Cd44 Cd48
Cd5l Cd63 Cd86 Cd99l2 Cdc25a Cdc34 Cdc42bpb Cdca5 Cdh11 Cdh19 Cdhr2 Cdhr5 Cdk14 Cdk18 Cdk19 Cdk2 Cdk2ap1 Cdk2ap2 Cdkn2b Cdkn2c Cdr2l Cds2 Cdt1 Cdx1 Cdx2
Cdyl2 Ceacam1 Ceacam18 Ceacam4 Cecr2 Celf2 Celsr1 Cenpb Cenpc Cenpt Cep350 Cep85l Ces2g Cfap298 Cfap45 Cfap97 Cfh Cflar Cftr Cgn Cgref1 Chaf1a Chchd1 Chchd10 Chchd3
Chd1 Chd3 Chd6 Chdh Chfr Chgb Chid1 Chl1 Chmp1a Chmp2a Chmp4bl1 Chmp5 Chodl Chp1 Chp2 Chrdl1 Chrm2 Chst3 Chst4 Cidea Cisd1 Cisd3 Ckap4 Ckmt1 Cks2
Clca4 Clcn2 Clcn6 Clcnka Cldn1 Cldn15 Cldn2 Cldn3 Cldn7 Cldn8 Clec14a Clec1a Clec9a Clic1 Clic2 Clint1 Clip2 Clmn Clpp Clptm1 Clspn Clta Cltb Clu Cluh
Cmas Cmbl Cmklr1 Cmpk2 Cmtm6 Cmtm8 Cmtr1 Cnn2 Cnn3 Cnot2 Cnot4 Cnr1 Cntn1 Cntn4 Coa3 Coa4 Coch Cog4 Col11a2 Col14a1 Col17a1 Col24a1 Col27a1 Col4a3 Col4a5
Col4a6 Col5a3 Col6a4 Col6a5 Colec12 Comtd1 Cope Cops6 Cops7a Copz1 Coq5 Coq6 Coq7 Coq8a Coq9 Coro1b Coro1c Coro2a Coro6 Cox10 Cox20 Cox4i1 Cox5a Cox5b Cox6a1
Cox6b1 Cox6c Cox7a2-ps2 Cox7b Cox7c Cox8a Coxfa4 Cp Cpa3 Cpeb4 Cped1 Cplane1 Cpne2 Cpped1 Cpsf1 Cracd Cracr2a Cracr2b Crat Creb3l1 Creb3l2 Creb3l3 Creb3l4 Crebrf Creld2
Crip1 Crispld2 Crybb1 Crybg2 Cryl1 Csnk1d Csnk2b Csrp2 Cst6 Cst7 Ctbp1 Ctnnal1 Ctnnb1 Ctnnbip1 Ctrl Ctsb Cttnbp2 Cul4b Cxadr Cxadrl1 Cxcl11 Cxcl14 Cxcl16 Cyb561 Cyc1
Cycs Cycs-ps9 Cyfip2 Cyp2c24 Cyp2d1 Cyp2f4 Cyp2t1 Cyp4b1 Cyp4f1 Cyp4f40 Cyp4f5 Cyp4f6 Cyp8b1 Cyria Cystm1 Dab2 Dad1 Dagla Dapk1 Dapp1 Dbi Dbp Dcbld1 Dclk1 Dcp2
Dctn2 Dctpp1 Dcxr Ddah1 Ddb1 Ddhd2 Ddost Ddr2 Ddt Ddx17 Ddx24 Degs1l2 Degs2 Dennd4a Dennd4b Dera Derl2 Dgat1 Dgat2 Dgkq Dhcr7 Dhfr Dhrs11 Dhrs9 Dhrsx
Diaph1 Disp1 Disp2 Dixdc1 Dlst Dmd Dmrt2 Dmxl1 Dmxl2 Dnaja3 Dnajb11 Dnajc11 Dnajc16 Dnajc22 Dnajc3 Dnase1 Dnhd1 Dnmt3a Dnpep Dock11 Dock9 Dolk Dpep1 Dpm2 Dpysl4
Draxin Drc3 Drosha Dsg1 Dsn1 Dstyk Dtx1 Dtymk Duox2 Duoxa2 Dusp2 Dusp6 Dusp8 Dync2h1 Dzip3 Ebf1 Ebp Eci1 Edem2 Edf1 Edn3 Eef1b2 Eef2k Efnb1 Efnb2
Efnb3 Eftud2 Egf Egr3 Ehd1 Ehd3 Eif2b5 Eif3b Eif3d Eif4a1 Eif4a3 Eif4e2 Eif4g1 Eif4g3 Eif4h Eif5a Eif5a2 Eif5b Eif6 Elk4 Elmo3 Elob Emc10 Emc6 Emc8
Emd Eml2 Emp1 Enc1 Eno1 Enpp2 Entpd1 Entpd6 Entpd7 Entpd8 Entrep3 Epas1 Epb41 Epb41l2 Epb41l3 Epcam Epha1 Ephb2 Ephb3 Epn1 Epop Eps8l2 Ereg Ergic1 Ergic3
Erlin1 Erp29 Esd Espl1 Esyt1 Etfa Etfb Ethe1 Etl4 Ets1 Etv1 Etv5 Evi2a Evi2b Evi5l Evl Evx2 Exoc6 Exosc4 Ext2 F2 F2r F2rl1 Tf F8a1
Fa2h Fabp1 Fabp2 Fahd1 Fam111a Fam114a1 Fam117a Fam13c Fam162a Fam168a Fam168b Fam171b Fam180a Fam20b Fam3b Fam3d Fam43a Fam98a Fanci Farsa Fat3 Fat4 Fbp1 Fbp2 Fbxo11
Fbxo31 Fbxo32 Fbxo34 Fbxw5 Fcamr Fcgbp Fcgbpl1 Fcgr2b Fcho1 Fcsk Fdx1 Ar Fer1l6 Ffar2 Ffar4 Fgd3 Fgfr4 Fgl2 Fh Fis1 Fkbp2 Fkbp4 Fkbp5 Fkbp8 Fli1
Flrt2 Flt3 Fmc1 Fmnl3 Fmo2 Fmo3 Fmo5 Fmod Fnbp1 Fnbp4 Foxa3 Foxd2 Foxm1 Foxo1 Foxo3 Foxp2 Foxq1 Frmd4b Fth1 Fuca1 Fut2 Fut8 Fut9 Fxyd3 Fxyd5
Fyb1 Fyn G6pc3 G6pd Gabarap Gabarapl1 Gabbr1 Gabpa Gal3st1 Gale Galk2 Galnt10 Galnt12 Galnt15 Galnt3 Galnt6 Gamt Ganab Ganc Gars1 Gas6 Gask1b Gata3 Gata4 Gatad2a
Gatad2b Gatd3a Gbp3 Gcat Gcg Gchfr Gcnt1 Gcsam Gcsh Gfm1 Gfod2 Gfpt1 Gfus Gga2 Ggh Ggta1 Ghitm Gid8 Gimap5 Gimap6 Gimap7 Gins4 Gipc1 Git2 Glb1
Glod5 Glrx Gls Glt1d1 Glud1 Gm2a Gmds Gmnn Gmppb Gmpr Gnat2 Gnb2 Gng10 Gnl1 Gorab Gosr2 Gpa33 Gpaa1 Gpc2 Gpc3 Gpm6a Gpnmb Gpr132 Gpr146 Gpr155
Gpr15lg Gpr39 Gprin3 Gps1 Gpsm3 Gpx2 Gramd2b Grb10 Grhpr Grid2 Grk3 Grpel1 Grtp1 Gsap Gsn Gsr Gss Gsta1 Gsta6 Gstk1 Gstm2 Gsto1 Gstp1 Gtf2b Gtf2f1
Gtf2ird1 Guca2a Gucy1a1 Gucy2c Guk1 Gypc H1f10 H2aj H2az1 Hacd2 Hacd3 Hacl2 Hadh Hap1 Haus4 Hccs Hdac1 Hdac4 Hdac5 Hdac8 Hdac9 Hdgfl2 Hdlbp Hectd3 Hecw2
Helz Helz2 Heph Herc2 Hes6 Hexa Hexb Hgfac Hhex Hhip Hid1 Higd2a Hint1 Hipk3 Hirip3 Hivep3 Hmces Hmga2 Hmgb1l1 Hmgb2 Hmgcl Hmgn2-ps4 Hmgn5b Hnf1b Hnf4g
Hnrnpa0 Hnrnpab Hnrnpf Hnrnpl Hnrnpm Homer2 Hoxb3 Hoxb4 Hoxb5 Hoxb9 Hoxd10 Hoxd11 Hoxd12 Hoxd13 Hoxd9 Hpgd Hpse Hras Hsbp1 Hsd11b2 Hsd17b6 Hsd3b2 Hspa5 Hspa8-ps23 Hspb6
Hspb7 Hspbp1 Hspd1 Hspg2 Htr1b Hycc2 Id3 Idh1 Idh3b Idh3g Iffo1 Ifnar1 Ifngr1 Ift52 Igf2bp2 Igf2r Igfbp5 Igfbp6 Igh-6-ps1 Igkv2-112l2 Igsf23 Igsf5 Ikzf2 Il10ra Il16
Il17rc Il1r2 Il22ra1 Il22ra2 Il33 Il4r Il6r Il6st Il7r Il9r Immt Impact Impdh1 Inha Inka2 Ino80d Inpp4a Inpp4b Inpp5d Inpp5f Ins1 Ints6l Ipcef1 Ipo4 Iqgap2
Irag1 Irag2 Irak3 Irf2bp1 Irf5 Irs1 Irs3 Isx Itga2 Itga4 Itga6 Itgav Itgb6 Itk Itln1 Itpa Itpk1 Itpkb Itpr1 Itpr2 Itprid2 Itprip Itsn2 Ivd Iws1
Jade1 Jade2 Jag2 Jak1 Jmjd1c Josd1 Jpt2 Kalrn Kansl1l Kat6a Kat6b Kcna2 Kcnd3 Kcne3 Kcnf1 Kcng1 Kcnh6 Elk3 Kcnip3 Kcnj8 Kcnk1 Kcnn3 Kcnq1 Kctd3 Kdelr1
Kdelr2 Kdelr3 Kdm3a Kdm5a Kdm5b Kif11 Kif12 Kif1b Kif20a Kif20b Kif22 Kif24 Kif26a Kif2c Klf11 Klf7 Klf9 Klhdc8a Klhl24 Klhl28 Klhl42 Klhl6 Klk1c9 Klrk1 Kmt2a
Kmt2e Knstrn Kntc1 Kpna2 Krabd3 Krt13 Krt14 Krt18 Krt19 Krt20 Krt8 Krt85 Krtap13-2 Krtcap2 Krtcap3 Ksr1 L3mbtl2 Lage3 Lama2 Lamc1 Lamp1 Lamtor4 Lancl1 Lancl2 Lasp1
Lat Lat2 Lats1 Lck Lcp2 Ldb1 Ldb3 Cdk1 Ldlrad3 Ldlrad4 Ldoc1 Leng8 Letm1 Lgals4 Lgals9 Lgr4 Lhfpl1 Lifr Lig1 Lilrb4 Lima1 Lims1 Lingo4 Llgl2 Lman2
Lmna Lmnb1 LOC100910057 LOC100911581 LOC100912272 LOC102549668 LOC103690878 LOC108351137 LOC134481589 Lonp1 Lonrf2 Lpcat3 Lpin1 Lpo Lpxn Lrat Lrp1 Lrp10 Lrp5 Lrp6 Lrrc49 Lrrc58 Lrrc59 Lrrc66 Lrrfip2
Lrrk2 Lrrn4 Lsm12 Lsr Lta Lta4h Ltbp1 Ltk Lurap1l Luzp1 Ly6c Ly6g6e Ly6m Ly86 Ly9 Lypd1 Lypd8l2 Lypla2 Lysmd2 Lyve1 Lzts3 Macf1 Mad2l1 Madcam1 Maea
Maf Mafb Maged2 Mageh1 Mal Mall Malrd1 Malt1 Maml2 Man1b1 Manf Maob Map2k2 Map3k1 Map3k14 Map3k2 Map3k20 Map3k3 Map3k8 Map4k2 Map4k5 Map7 Mapk1ip1 Mapk8ip3 Marf1
Mbnl1 Mboat1 Mccc2 Mcemp1 Mcm10 Mcm2 Mcm3ap Mcm6 Mcmbp Mcrip2 Mcu Mdh1 Mdh2 Mdm4 Mdp1 Me1 Mea1 Mecom Med13 Med16 Mef2a Mef2c Mefv Megf9 Meis2
Melk Mep1a Met Metap2-ps1 Mettl1 Mex3b Mfng Mfsd12 Mfsd2a Mga Mgam Mgat4a Mgst2 Mgst3 Mical3 Micall2 Micos10 Micu1 Mideas Misp Mlec Mmd Mmp12 Mmrn1 Mn1
Mnmip1 Mnt Mnx1 Mogs Mpnd Mpp7 Mpst Mptx1 Mpv17l2 Mrc1 Mrpl12 Mrpl21 Mrpl22 Mrpl32 Mrpl34 Mrpl35 Mrpl37 Mrpl43 Mrpl50 Mrpl53 Mrpl54 Mrpl57 Mrpl58 Mrps12 Mrps15
Mrps16 Mrps18a Mrps2 Mrps23 Mrps24 Ms4a10 Ms4a2 Ms4a4c Ms4a8 Msn mt-Cytb Mta2 Mtch1 Mtfr2 Mtr Mttp Mturn Mtus2 Mtx2 Muc2 Musk Mvb12a Mvp Mxd4 Myadm
Mycbp2 Myh7b Myh9 Mylip Mynn Myo10 Myo18a Myo1a Myo1d Myo5a Myo5c Myo7b Myo9a Myom3 Myorg N4bp2 Naa12 Nab2 Nacc1 Naga Nampt Nans Nap1l1 Napa Napepld
Naprt Nat2 Ncaph Ncf1 Nckap5l Ncoa3 Ncor2 Ndc80 Ndrg1 Ndst1 Ndst4 Ndufa1 Ndufa10l1 Ndufa11 Ndufa12 Ndufa13 Ndufa2 Ndufa3 Ndufa5 Ndufa6 Ndufa7 Ndufa9 Ndufab1 Ndufb10 Ndufb11
Ndufb2 Ndufb3 Ndufb5 Ndufb6 Ndufb7 Ndufb8 Ndufb9 Ndufc1 Ndufs1 Ndufs2 Ndufs3 Ndufs4 Ndufs5 Ndufs6 Ndufs7 Ndufs8 Ndufv1 Ndufv2 Ndufv3 Nectin1 Nectin2 Nedd8 Nedd9 Nek6 Nelfe
Neu1 Nfasc Nfat5 Nfatc1 Nfe2l2 Nfic Ngef Nherf1 Nhlrc2 Nhp2 Nhsl2 Nin Nipal3 Nipsnap2 Nit1 Nkain4 Nkiras2 Nlrc3 Nlrp6 Nme1 Nme2 Nmnat3 Nop10 Nop56 Nostrin
Notch2 Noxa1 Noxo1 Npc1l1 Npc2 Npdc1 Npepl1 Npl Nploc4 Npm3 Nptx2 Nqo1 Nr1d1 Nr2c2 Nr2f2 Nr2f6 Nr4a2 Nr4a3 Nrarp Nrf1 Nrros Nrxn1 Nsd1 Nsd3 Nsun2
Nt5e Ntng1 Ntng2 Nuak1 Nuak2 Nucb1 Nudcd2 Nudt14 Nudt16 Nudt19 Nudt9 Nufip2 Nuggc Nup133 Nupr1 Nxpe5 Nxpe5l1 Nxpe5l3 Oasl Ociad1 Ogt Olfml2a Ooep Optn Os9
Osbpl10 Osbpl6 Osbpl8 Osmr Osr1 Ost4 Ostc Otub1 P2ry14 P3h2 P4ha2 P4hb Pa2g4 Pacsin2 Padi1 Padi2 Padi3 Padi4 Pafah1b3 Paics Pak4 Palld Palm Palm2akap2 Pan3
Pank1 Pappa Paqr5 Park7 Parp8 Parvg Pbk Pbx3 Pcbd1 Pcca Pccb Pcdh15 Pced1b Pcf11 Pck1 Pck2 Pcm1 Pcmtd1 Pcmtd2 Pcnt Pcsk7 Pctp Pcyt2 Pdap1 Pde1b
Pde4c Pde7a Pdgfc Pdhb Pdia3 Pdia5 Pdia6 Pdk4 Pdlim1 Pds5b Pdss1 Pdxdc1 Pdzd2 Pdzrn3 Pebp1 Peli2 Pepf Perp Pet100 Pfkfb3 Pfkfb4 Pgap2 Pgap6 Pgcka1 Pgk1
Pgls Pgm1 Pgm3 Pgp Phactr2 Phaf1 Phb1 Phb2 Phc3 Phf21b Phf5a Phip Phyh Pi4k2b Pigk Pigq Pigr Pigs Pigt Pigu Pik3ca Pik3cd Pik3ip1 Pik3r1 Pik3r3
Pikfyve Pip5k1b Pip5k1c Pitpnm1 Pitpnm3 Pja2 Pkd1 Pkd2 Pkhd1l1 Pkia Pkmyt1 Pkn1 Pla2g10 Pla2g15 Pla2g2a Plaat3 Plcg1 Plcg2 Plch2 Plcxd2 Pld1 Plekha2 Plekhb2 Plekhd1 Plekhn1
Plekho1 Plekho2 Plet1 Plin4 Plk1 Plk5 Plp2 Plpp5 Pls1 Plscr1 Pmf1 Pmm2 Pmp22 Pmpcb Pnisr Pnpla1 Pnpla7 Pnrc1 Pola2 Pold1 Polr3e Pomp Ppa1 Ppa2 Pparg
Ppat Ppcs Ppia Ppial4d Ppib Ppil1 Ppl Ppm1g Ppm1j Ppm1k Ppm1l Ppp1ca Ppp1r12a Ppp1r13b Ppp1r14b Ppp1r14d Ppp1r16b Ppp1r18 Ppp1r1b Ppp1r26 Ppp1r35 Ppp1r3b Ppp2r1b Ppp5c Ppp6r2
Ppt1 Ppy Prag1 Pram1 Prap1 Prc1 Prdm10 Prdm2 Prdm4 Prdx3 Prdx4 Prdx6 Prelid1 Prelid2 Prex2 Prf1 Prg2 Prkab2 Prkag1 Prkcb Prkcq Prkd3 Prkg2 Prmt5 Prnp
Prom1 Prpf18 Prpsap2 Prrc1 Prrc2b Prrg1 Prrt1 Prrt2 Prss3 Prss30 Prss39 Prxl2a Prxl2b Psip1 Psma4 Psma5 Psma7 Psmb1 Psmb2 Psmb3 Psmb4 Psmb5 Psmc2 Psmc3 Psmc4
Psmd13 Psmd2 Psmd3 Psmd4 Psmd5 Psme2 Ptbp1 Ptdss1 Tep1 Ptger1 Ptger3 Ptger4 Ptgr2 Ptmal5 Ptov1 Ptpa Ptpmt1 Ptpn13 Ptpn14 Ptpn6 Ptpn7 Ptpn9 Ptprf Ptprg Ptprm
Ptpro Ptprt Pts Pxdc1 Pxylp1 Pycard Pycr3 Pygl Pygm Pyy Qdpr Qki Rab11fip1 Rab11fip4 Rab11fip5 Rab15 Rab1a Rab1b-ps1 Rab25 Rab30 Rab31 Rab3d Rab4a Rab5if Rabepk
Rabgap1 Racgap1 Rad51ap1 Rad52 Ralgapa2 Ralgds Ralgps1 Ramp1 Ran Ranbp1 Rangap1 Rapgef6 Rasa3 Rasal1 Rasd1 Rasef Rasgrp2 Rasgrp3 Rasgrp4 Rassf10 Rassf2 Rassf5 Rassf6 Rassf8 Rassf9
Raver1 Rbfa Rbl1 Rbl2 Rbm15 Rbm24 Rbm38 Rbm42 Rbp2 Rbpms Rc3h1 Rc3h2 Rcan2 Rcc1 Rcor1 Rcsd1 Reep4 Reg1a Reg4 Reln Rep15 Resf1 Rest Retnla Retnlb
RF00100 Rfk Rftn1 Rgl1 Rgs19 Rhbdf1 Rhob Rhobtb1 Rhod Rhoh Rhot2 Rhou Rhpn2 Ric1 Rictor Rimbp2 Rims1 Riox1 Ripk4 Rmdn3 Rnaseh2b Rnasel Rnd3 Rnf114 Rnf121
Rnf144a Rnf145 Rnf150 Rnf157 Rnf169 Rnf180 Rnf181 Rnf213 Rnh1 Rnpc3 Rnpep Rnps1 Ro60 Romo1 Ror1 Rpa3 Rpl22 Rpl29 Rpl36a Rpl38 Rpl41 Rpn1 Rpn2 Rps2 Rps27l
Rps6 Rps6ka1 Rraga Rrbp1 Rrm2l1 Rsl24d1 Rspo1 Rspo3 RT1-A2 RT1-DMa Rtca Rtcb Rtn3 Runx1t1 Rusc2 Rwdd2b Ryr2 Ryr3 S100a16 S100pbp S1pr1 Sack1c Sack1h Sacs Sae1
Sall4 Samd4a Samd4b Samm50 Sap18 Sap25 Sash1 Satb1 Satb2 Scara5 Scgb1a1 Scin Scn4b Scn7a Scnn1b Scnn1g Sco1 Scrn1 Scube3 Sdc1 Sdcbp2 Sdf2l1 Sdf4 Sdha Sdhb
Sdhc Sdhd Sec23b Sec24c Sec24d Sec31a Sec61a1 Sec61b Sec61g Secisbp2l Sectm1b Sel1l3 Selenbp1 Selenoh Selenoi Selenom Selenos Sem1 Sema3a Sema3b Sema3c Sema4d Sema5a Sema6b Sema6d
Sephs2 Septin1 Septin6 Septin8 Serbp1 Serf2 Serinc1 Serpinb1a Serpinb6a Serpinb9 Serpine1 Serpini1 Sesn1 Sesn3 Setbp1 Setd2 Setd7 Setx Sfn Sfr1 Sft2d2 Sftpd Sgcb Sgcd Sgpl1
Sgpp2 Sh2b3 Sh3bgrl3 Sh3bp4 Sh3bp5 Sh3kbp1 Sh3pxd2a Shc3 Shcbp1 Shisa3 Shroom3 Sidt1 Sigmar1 Sik2 Sipa1 Siva1 Six2 Skic2 Skil Slain1 Slbp Slc12a2 Slc12a6 Slc12a8 Slc13a1
Slc14a1 Slc15a1 Slc15a2 Slc15a3 Slc16a1 Slc16a12 Slc17a9 Slc18b1 Mtx1 Slc1a4 Slc1a5 Slc22a18 Slc22a5 Slc23a2 Slc25a1 Slc25a10 Slc25a11 Slc25a13 Slc25a3 Slc25a5 Slc27a4 Slc27a6 Slc30a5 Slc31a1 Slc35a1
Slc35a2 Slc35a4 Slc35b1 Slc35b2 Slc35b3 Slc35e4 Slc35g1 Slc36a1 Slc37a1 Slc38a1 Slc38a10 Slc39a10 Slc39a11 Slc39a2 Slc39a7 Slc3a2 Ca1 Slc41a1 Slc43a3 Slc44a2 Slc46a1 Slc4a2 Slc4a4 Slc4a7 Slc50a1
Slc52a2 Slc52a3 Slc67a2 Slc6a14 Slc6a19 Slc6a20a Slc6a6 Slc6a8 Slc7a5 Slc9a1 Slc9a2 Slc9a3 Slc9a4 Slc9a5 Slco2a1 Slf2 Slit3 Slk Slx4 Smad7 Smc1a Smco4 Smcr8 Smdt1 Smg1
Smg5 Smim14 Smim24 Smim31 Smpdl3b Snap25 Snap91 Sned1 Snn Snrnp200 Snrpa Snrpb Snrpc Sntb2 Snx15 Snx20 Snx29 Snx7 Socs2 Son Sord Sort1 Sox8 Spag7 Spata22
Spc25 Spdef Spdl1 Spg7 Spib Spink4 Spint2 Spire1 Spop Sppl2b Spred2 Spsb4 Sptbn1 Sptlc2 Sptssb Sqor Sra1 Srcin1 Srd5a1 Srebf2 Srgap3 Sri Srpk1 Srpx Srrt
Srsf2 Ssbp2 Ssh1 Ssh2 Sspn Sspo Ssr2 Ssr4 Sstr3 St14 St3gal1 St3gal2 St3gal4 St3gal6 St6gal1 St7 St8sia1 Stap1 Stap2 Stard10 Stard3nl Stard5 Stil Stk10 Stk25
Stk26 Stk4 Stmn1 Stmn2 Stoml2 Stpg1 Strap Strip1 Stxbp2 Styk1 Suclg1 Suclg2 Suds3 Sulf2 Sult1c2 Sult1c2a Dst Sun2 Supt6h Surf4 Susd4 Sv2c Swi5 Sympk Syngap1
Synj1 Synpo2 Syt4 Sytl5 Tacc1 Tacc3 Spr Taf1b Tagap Tagln2 Taldo1 Taok1 Tapbp Tars1 Tbc1d10b Tbc1d19 Tbca Tbcc Tbl2 Tbrg1 Tbrg4 Tbxas1 Tcerg1 Tchh Tcp1
Tctn1 Tdg Tead4 Tecpr1 Tecr Tet1 Tet2 Tex15 Tex261 Tfdp2 Tfrc Tgfb2 Tgfbi Tgfbr2 Tgfbr3 Thap4 Thbs1 Thsd4 Tiam2 Timeless Timm13 Timm23-ps8 Timm44 Timm50 Timm8b
Timp3 Timp4 Tipinl1 Tlcd3a Tlcd5 Tle5 Tlr12 Tlr8 Tm6sf2 Tm7sf3 Tm9sf1 Tm9sf4 Tmbim6 Tmc4 Tmc5 Tmed10 Tmed3 Tmed6 Tmed9 Tmem101 Tmem106a Tmem115 Tmem120a Tmem127 Tmem134
Tmem150b Tmem181 Tmem183a Tmem200c Tmem214 Tmem222 Tmem223 Tmem245 Tmem254 Tmem256 Tmem37 Tmem39a Tmem47 Tmem54 Tmem70 Tmem98 Tmem9b Tmigd1 Tmod2 Tmprss2 Tmprss4 Tmt1b Tmtc1 Tnfaip2 Tnfaip3
Tnfrsf11b Tnfrsf12a Tnfrsf26 Tnfsf13 Tnfsf8 Tnks Tns1 Tob2 Tomm22 Tomm40 Tomm5 Tor1aip1 Tox Tox3 Tph1 Tpi1 Tpm3 Tpmt Tpr Tpsg1 Tpst2 Trabd Traip Trak1 Trap1
Trappc1 Trappc14 Treh Trib2 Trim28 Trim31 Trim5 Trip13 Trir Trit1 Trpc4 Trpm3 Trpm4 Trps1 Trpv1 Trpv3 Tsen34 Tsku Tspan1 Tspan13 Tspan3 Tspan5 Tsr1 Tst Tstd1
Ttc28 Ttc39a Ttc7a Tuba1a Tuba1c Tubal3 Tubb2a Tufm Tulp4 Tut4 Txn1 Txn2 Txndc16 Txndc5 Tyms Tyro3 U2af1 Uap1 Uba1 Ubap2 Ube2d1 Ube2l6 Ube2v1l1 Ubl5 Ubqln4
Ubxn2b Ucp2 Uevld Ugt1a3 Ugt8 Uqcr10 Uqcr11 Uqcrb Uqcrc1 Uqcrc2 Uqcrfs1 Uqcrh Uqcrq Ush1c Usp10 Usp24 Usp43 Usp5 Utrn Uxs1 Vars1 Vasn Vav1 Vbp1 Vcp
Vdac1 Vdac2 Vdac3 Vil1 Vopp1 Vps28 Vps36 Vrk3 Vsir Was Washc4 Wdr1 Wdr19 Wdr43 Wdr72 Wdr83os Wipf1 Wls Wnk1 Wnk4 Wt1 Xbp1 Xkrx Xpnpep1 Xpnpep2
Ybx3 Yif1a Yipf1 Yipf3 Ywhaz Zbtb10 Zbtb11 Zbtb20 Zbtb4 Zbtb8os Zc2hc1a Zc3h6 Zdhhc23 Zdhhc3 Zdhhc4 Zdhhc5 Zdhhc7 Zfp106 Zfp110 Zfp14 Zfp148 Zfp160 Zfp182 Zfp318 Zfp36l1
Zfp385d Zfp39 Zfp398 Zfp451 Zfp46 Zfp507 Zfp516 Zfp521 Zfp526 Zfp532 Zfp592 Zfp62 Zfp655 Zfp780b-ps1 Zfp82 Zfp84 Zfp950 Zfpm1 Zfyve16 Zfyve19 Zfyve26 Zg16 Zhx1 Zhx3 Zkscan8
Zmynd11 Zmynd19 Zranb2 Zrsr2-ps1 Zscan26 Zswim6 Zyg11b Zzz3
